HYPERPHENYLALANINEMIA, MILD, NON-BH4-DEFICIENT
Homo sapiens, Rat Genome Database disease ontology annotations

Identifier: DOID:9004032
Synonyms: DNAJC12-RELATED CONDITION; HPANBH4; HYPERPHENYLALANINEMIA DUE TO DNAJC12 DEFICIENCY
Parent terms: is a phenylketonuria
Evidence codes: IAGP association of genotype and phenotype

Genes annotated directly (1):
- DNAJC12 (DnaJ heat shock protein family (Hsp40) member C12): IAGP from ClinVar; IAGP from OMIM; IAGP from ClinVar PMID:25741868; 2 more
